Organism: Homo sapiens
Source: Enrichr library DepMap WG CRISPR Screens Broad CellLines 2019
Set type: genes whose CRISPR knockout reduces the fitness of a cancer cell line
Resource: https://depmap.org/

Genes (353):
ABCG1, ABTB3, ACD, ACOT12, ADAMTS1, ADCY3, ADNP, ADPRS, ADSS2, ALG12, AMD1, ANKLE1, ANKRD11, ANKRD17, API5, ARHGAP9, ARID2, ARL8B, ASF1B, ASH2L, ASIC1, ASPM, ATIC, ATMIN, ATP1B3,
ATP5PF, ATP5PO, ATP6V0E1, BATF2, BCDIN3D, BNIP2, BRAT1, BTBD9, C1orf74, C3orf38, CAB39, CARS2, CBLN1, CCDC106, CCDC137, CCDC144A, CCDC85B, CCNL2, CCP110, CDCA3, CDH5, CDK2AP2, CDK4, CDK8, CDKL2,
CENPP, CGB5, CHTF18, CLEC4G, CLPB, CLPS, CLPX, COPS9, COQ5, COQ7, COX11, COX18, COX6A2, COXFA4L2, CPAMD8, CS, CTDSP2, CTXN1, CUL7, CYB5R4, CYP4F11, DARS2, DCPS, DDIT3, DDN,
DDX28, DERL2, DFFB, DLST, DNM1, DPF2, DPH2, DPPA5, DYNLT1, EAPP, EEF1AKMT3, EHBP1L1, EIF4E2, EIF5AL1, ELP4, EMC6, EPC2, ERCC4, FAAP24, FAM219A, FANCF, FDFT1, FDX1, FDX2, FECH,
FIS1, FLII, FLOT1, FMO1, FOXL2, FOXO1, FOXRED1, FPGS, FSAF1, GAB2, GADD45GIP1, GATAD2A, GATB, GATC, GIPC3, GLI1, GLRX3, GPI, GPR179, GPR31, GPR84, GTF2H2, GTF3C3, H4C15, HAX1,
HCRTR1, HDHD5, HEATR3, HEATR6, HJV, HNRNPD, HOMER3, HPSE, HSD11B1L, HSD11B2, HSD3B7, HTRA2, IDH3A, IGF1R, ILK, INHBE, IP6K3, IQCN, KCNA10, KCTD10, KCTD5, KIF18B, KIF22, KIT, KLHDC8A,
KMT5A, KNG1, KNTC1, KRAS, KRTAP10-1, KRTAP15-1, KRTAP21-1, KXD1, LAMTOR1, LARP4, LLPH, LRP1, LTB4R2, LUC7L2, LYRM2, MAPK14, MARCHF5, MAST3, MBD6, MEMO1, MGME1, MINDY2, MRM2, MRPL23, MRPL24,
MRPL44, MRPL46, MRPL48, MRPL51, MRPL58, MRPS30, MSRB1, MT2A, MTRF1L, MTRNR2L1, MYCN, MYOD1, NCDN, NDUFA9, NDUFAF1, NDUFAF4, NDUFB3, NDUFC1, NDUFC2, NDUFS8, NDUFV1, NDUFV2, NEUROG3, NGLY1, NIPBL,
NISCH, NOA1, NPAS4, NPIPB5, NPM3, NUDT16L1, NUP50, NXT1, OGA, OGDH, OPA1, OR2A1, OR7G2, ORMDL3, OS9, OST4, OTOS, PAICS, PAX3, PBLD, PCNX3, PDCD6IP, PDE12, PDGFRA, PDHB,
PDZK1IP1, PEX1, PFAS, PGLS, PGPEP1, PI4KB, PIK3CA, POC1A, POLE3, POLQ, PPP3CA, PRAMEF5, PROCA1, PSMF1, PTOV1, PTP4A2, PXN, PYURF, R3HDM2, RAMP2, RBFA, RBM33, RBM4, RBX1, REXO2,
RFC1, RFFL, RFK, RNASEH2A, RNASEH2B, RNF41, RNH1, RPIA, RPL35A, RPP25L, RPUSD3, RPUSD4, RRAGA, RREB1, RTBDN, RUNX2, SAP130, SCAF4, SCARB1, SEMA3F, SEMA5B, SETD1B, SETD5, SIVA1, SLC17A6,
SLC25A1, SLC25A19, SLC26A10P, SLC2A1, SLC2A13, SLC4A5, SMARCA4, SMARCC1, SMG8, SNRPB2, SOX9, SP2, SP9, SRD5A3, SRRD, STAC3, STAMBP, STAT6, STN1, STRA13, STX10, SYNCRIP, SYVN1, TBC1D28, TBP,
TEFM, TENT4B, TEPSIN, TEX101, TFB1M, TIPRL, TMED10, TMEM208, TMEM242, TMEM38A, TMEM97, TRIT1, TRMT61A, TRNAU1AP, TRNP1, TRUB2, TSC22D2, TUBA1A, TULP1, TVP23C, TWF1, TYMS, UBE2C, UBE2G2, UBE2J2,
UBE2O, UBE2Q1, UCHL5, UGT1A8, UMPS, UQCC1, UQCR10, UROS, USE1, VAC14, VPS37C, VPS4A, VPS54, VPS72, WARS2, WASHC3, WDR48, WDR83, WDR83OS, WDTC1, XRCC1, YPEL4, YWHAZ, ZBTB39, ZC3H13,
ZC3H4, ZFAND3, ZNRD2

Gene list: Rh30
